GO term: mitochondrial DNA-directed RNA polymerase complex
Species: Homo sapiens
Database: Gene Ontology annotations
Description: A DNA-directed RNA polymerase complex located in the mitochondrion. Mitochondrial RNA polymerase is composed of two subunits, a catalytic core, which resembles the enzymes from bacteriophage T7 and T3, and a specificity factor required for promoter recognition, which is similar to members of the eubacterial sigma factor family. In S. cerevisiae, these are encoded by the nuclear genes RPO41 and MTF1 and the specificity factor, required for promoter recognition and initiation, is not present in the elongating form.
Identifier: GO:0034245
Synonyms: mitochondrial RNA polymerase holoenzyme complex
Parent terms: is a DNA-directed RNA polymerase complex; is a mitochondrial protein-containing complex
Aspect: cellular component
Evidence codes: IBA biological aspect of ancestor

Genes annotated directly (1):
- POLRMT (RNA polymerase mitochondrial): part of, IBA
